Organism: Homo sapiens
Source: DSigDB
Evidence: ChEMBL activity

Targets (2):
- DRD1 (dopamine receptor D1): Potency 199.5 nM
- CBX1 (chromobox 1): Potency 14125.4 nM

Compound: Octoclothepin
